Organism: Homo sapiens
Source: Harmonizome dataset GO Cellular Component Annotations 2015
Set type: cellular component

Genes (17):
BCS1L COX10 COX15 COX4I2 COX6A1 COX6A2 COXFA4 MT-CO1 MT-CO2 MT-CO3 MT-CYB UGT1A1 UQCR10 UQCRB UQCRC1 UQCRC2 UQCRFS1

Gene set: cytochrome complex
A protein complex in which at least one of the proteins is a cytochrome, i.e. a heme-containing protein involved in catalysis of redox reactions. (Gene Ontology, GO_0070069)
Link: http://amigo.geneontology.org/amigo/term/GO:0070069
